# H4K20me1_fibroblast of lung_hg19_1

Organism: Homo sapiens
Source: Harmonizome dataset ENCODE Histone Modification Site Profiles
Set type: histone modification site profile
Association: gene-histone modification site profile associations by modification of histone near gene in cell line
Measurement: histone DNA-binding by ChIP-seq

Genes (1098):
UQCC5, SNHG7, SNORD28, ST7L, RNF114, LINC00160, TGFB1I1, MIR2110, EIF2S2, SUGT1, DDHD1, MIR3158-1, CNOT6L, HECTD4, DHX9, ZNF281, AHR, FADD, DOCK3, BAG3, MIR3687-1, C20orf203, FBXO42, FNBP1, PSMD3,
AP2M1, S100A6, LOC100272217, PSMD12, SNORD72, DRD3, CUL2, LOC100129931, TPI1, MIR4658, DDIT3, LOC653486, PIAS1, PAX7, NOP56, DDIT4, MIR5047, RPLP1, NSUN2, MIR23A, SNORA21, ECI2, MOB1A, CEBPG, SYBU,
UPF1, NOTCH3, TAF7, ATXN7L1, CBX5, TMEM43, MTCH1, PRDM13, OPRD1, ETV3, ERP44, ZBED6, RPL4, MIRLET7I, PRPF38B, SNORD33, SNORD65, SCUBE3, GOT2, CPA3, MOB4, IMMT, CHSY1, DDN, UBA52,
ZNF207, PCDHGC4, TBC1D10A, RBM14-RBM4, CBY2, MIR4754, AQP5, TLCD3B, ZNF460, SNORD25, SNORD37, SPRTN, XBP1, FUBP3, CUL3, SNORD35B, PPP4R3B, SLC35F5, RIOX1, LTO1, SLC32A1, SERPINE3, C1orf52, PRKCA, MIR130A,
CCT4, DHDDS, GCLM, NFKBIA, AP3S1, SNORA31, SNORA17B, SUN1, AKAP8L, MIR125A, TBX1, SOCS3, TTC17, PAK2, ST3GAL2, ZSWIM8, SUMO1P3, DCAF13, RPS11, BMPR1B, SNORD27, SNORD108, HMGCR, SNORD38B, IL10RB,
KIF1B, CALM3, KLC1, ARCN1, TIMP2, NUDT21, FOXA1, HNRNPA1, PPP4C, CD68, LOC100652768, TBK1, DPM1, GADD45B, AKAP17A, MAFK, WNK1, FKBP14, TARDBP, MIR1301, ANKRD10, STRAP, MIR1276, FCGR2A, MIR1469,
ATP5PF, GALNT16, PRRT4, SNORD22, TTC19, RPS28, STARD9, MCF2L, MIR4769, SRRM2, ANKLE2, NCOR1, BRCC3, SNORD32A, SNORD59B, SNORD26, PPDPF, SUB1, SNORD55, SNORD81, SNORD71, MIR1292, AP2B1, SRD5A1, RBM45,
SNORD18A, VSTM2L, CPNE4, SNORA17A, MIR1234, UQCRBP1, SNORA4, MIR638, RPS9, CALR, NXF1, MANF, MORF4L1, MIR101-2, PISD, USP39, RBM6, PPP3R1, SNORA16A, NACA, TMEM178A, SNORD83A, MIR3648-1, SERTAD3, SNORD12C,
TCF24, SNORD4B, TUBA1C, SAP18, LRFN2, IFT20, MAPKBP1, VDAC2, TRIM29, RAB11B, ARHGEF17, ZMYM5, RBM15B, RIC8A, DRC3, RPL22, CYTH3, TMEM248, TMBIM6, PTPRK, MIR3679, FBXL3, XPO6, SCARNA18, FOXB1,
IL17RA, RHOB, HCG26, SH2D7, KDM4B, SNORD54, RPL36AL, PSMC5, STUB1, CAPN15, PLEKHA8, ROCK1P1, RPL24, CYFIP1, MIR3158-2, CCT8, CAB39, FBXO31, MIRLET7D, FRYL, SNORA70, SPATA32, HOXD13, MIR4657, SERP1,
BZW1, SNORD91B, SNORD87, H3P6, PPM1D, SNORD102, SNORA78, IP6K2, CHCHD4, TMED7, SNORD30, ILF3, TRA2A, SNORD110, EAF1, FOXF1, RAD23A, UBQLN2, NKIRAS1, EDAR, ARHGAP23, SNORD16, CLPTM1, SNORD42A, EIF5,
POLR2L, ARK2N, BRD1, CHGA, CLDN14, RPS2, DDX6, SNORD15B, MIR663B, CCDC127, SCGB1C1, CCNK, FBN1, TOM1L2, ZBTB43, DCAF10, ACTB, RIOK3, LTB4R, SNORD47, SNORA27, UQCR10, TEX261, BOD1, ZBED4,
RTN2, RDX, CENPB, NDST1, CPLX3, NGB, LOC100507351, SNORD34, LRRC71, RPL13AP5, SP9, MIR632, CDC73, LRRN2, SNORD99, LINC00235, MIR22, SNORD78, MFSD11, NXPH4, TBCK, UTP14C, PFDN2, CER1, TRIM36,
KRTAP11-1, C6orf120, TNFAIP1, SNORD35A, BCLAF1, TBX2, LAPTM5, MIR3129, SZT2, EIF2A, DPF2, HNRNPDL, IFFO2, SNORD38A, SNORA44, KCNIP2, LHX3, DNAJC5, DYNC2H1, ZNF598, WDR27, ATF4, STRA6, PRO0611, MIR2861,
RPL5, TMEM63B, MIR663A, PA2G4, EPHA8, HSPA8, SNORA72, SRSF2, PLK2, SNHG9, BIRC6, MIR24-2, SNORD97, ZNF574, ARFGAP1, CCDC186, PLEKHO2, PGAM2, GAPVD1, PSMD11, AQR, LINC00273, HMGN1, MIR27A, SNORD100,
MIR3671, RAB11FIP3, CBLL1, NEUROG2, OR9G1, RBM10, EPS15L1, NDUFA7, STX12, SND1-IT1, TPT1, CYP46A1, MIR424, ERG, OGFOD1, SIM1, SNX16, ARFGEF3, SDCBP2, B4GALNT3, SNORA65, GTF2A2, CT55, TENT4A, PDE9A,
TMED2, FTSJ3, POLR2J3, PHLDA1, SNORA28, SHANK3, TRAPPC14, SLC25A51, FTL, SNORD45A, UBXN4, SQLE, RPL27, TRAF7, CRK, ST13, SNORD58A, SNORD60, LTB4R2, SNORD68, SNAP29, MAP1S, PSMD2, ELP2, GABPA,
RPL18, EXOC8, CHD1L, H2AZ2, SRCAP, GRIK1, RPL10, HSP90AB1, YIPF3, DZIP1, TRIM52, PCNX1, SLC25A37, ATP1A3, EIF3M, OAT, IGF2BP3, SNORA69, COP1, SIVA1, TNKS2, EHD4, SNORD88A, TUT4, SNORA2A,
SNORD83B, ARHGAP5, KHDRBS1, ZNF740, SMG5, MARK3, KSR1, SNORD82, TKT, SPINDOC, RBBP7, DNAJA1, MTCP1, TFF3, TMED7-TICAM2, AKT1, MIR3925, TOR3A, KCNB1, MLLT10P1, MEF2A, OTX2-AS1, GLUD1, SNORD52, RCOR1,
METTL25B, SRSF1, GDI2, RPRD1A, ZNF410, SNAI2, SCARNA5, AKIRIN2, GATAD2B, MED8, TUBB4B, PAXBP1, SARM1, CPZ, FADS2, SMARCC2, ZWILCH, CIRBP, SPHK2, CCDC47, PLEKHM2, GPATCH8, MIR101-1, TSPYL1, IRF1,
ALS2, PLBD2, SPEN-AS1, SFRP4, SNORA71D, SNRPB, MEGF11, ISG20L2, BTF3, ZC3H11A, MMP2, ZNF706, VWA3B, PRR20C, MIR636, PCDH1, SNHG1, ALKBH1, SPTSSA, RRAGA, UBE2Z, PI4KB, UBA2, ZHX3, GIGYF1,
RAB1A, PRMT5, UBB, CHORDC1, CSAD, SS18L1, CDC5L, RPS7, AGFG1, CLTA, MCF2L-AS1, C21orf58, RPL8, UBE2G1, RPS12, SNORD76, RPS20, SAV1, MEAF6, SLIRP, ARPP19, SUMO2, MGC12916, ALS2CL, LSM14B,
SLF2, SNORA71B, UBE2L3, ID2, TWF2, GGA2, SELENOM, SNORA7A, ASXL1, YME1L1, CNTFR, CAPZA1, EIF1AX, PLIN3, PIGN, VAMP3, GBF1, ZMAT5, CLK4, CYP1A2, MBD6, NDP, PWP2, GPS2, DUSP1,
PPIA, SNORD58C, PDXP, CDC42SE1, TNFSF8, MRFAP1, BMP4, NCS1, GLRX, H3-3B, NRN1L, TRIM17, OLFML1, MIR4714, EIF3A, SNORD73A, AVPI1, UBN1, SNORD53, CLEC6A, SLC2A3, PPP4R2, CDC42EP1, MRPS7, CCDC89,
AFG3L2, MIR1226, PATL1, PHGR1, SNORA71A, SNORD86, C17orf100, SNORD58B, DSE, C9orf163, LOC100289230, NAGK, CCL14, SAMD11, BLOC1S4, LINC01587, NDUFB11, ZNF92, SLC39A6, SFTA3, IFNA6, SNORD15A, MLEC, SNORD77, KLRD1,
RBM14, DUOXA2, EIF4H, POLR3E, SNORA29, GLG1, SNRNP70, CIDEB, MMP24, ALOXE3, RPL18A, DYNC1LI2, PPM1B, SPAG9, INSM2, MAML1, MAGEB10, MIR4284, LOC91450, FBRS, SLC30A1, NUCLEOLIN, EIF4G2, SNORD18B, SNORA71C,
UBC, DNM2, SEC61G, USP12, TMEM79, AIMP1, PPIF, SDHA, EIF4A3, GNB1, SNORA81, GGA3, TTC39A, UBE2S, ADORA1, GIGYF2, SHLD2, SNORD50A, PDP1, SNORA68, CDV3, RAE1, ASXL2, ADO, SNORD91A,
PUF60, ADRM1, EPCIP-AS1, CLTB, PRR20B, ANKRD30BL, POLR1C, ITPRIPL2, IQCN, MASTL, GPR146, PSMA3, P4HB, EIF1, ARF3, HSPA9, SNORD45B, TSPAN4, YRDC, SNORA62, ADSL, LDLR, SNORD66, SEC11A, SNORA66,
NPAS4, STK24, ABHD17A, RGS2, PRMT1, L1CAM, MRPL14, ATP6V0A1, ZNF326, RHOQ, FSD1L, OR9G9, ADSS2, RPS4Y1, SNORA67, OSER1, KCNRG, ZNRF1, LOC646626, ASAP2, EPC2, MIR196A1, DNAJB1, MIR4749, SUCLG1,
ZBTB18, CITED2, FANK1, KTI12, UROS, HSPA5, RPL13A, OR8A1, PTTG1IP, EIF4B, ZC3H14, SNORA24, SNORD139, MBD2, GPX8, TUBA1A, DDX42, RAB5C, LIN28B, TRAPPC10, ZBTB2, RUSC1-AS1, HNRNPAB, PKD2, INVS,
RPL35, DMTF1, NOX1, SNORD18C, UBE2Q1, H2BC4, MIR4779, PRMT2, CACNB1, SNHG12, MIR1248, RPL13, FBXO3, YWHAH-AS1, TMEM259, MAPRE1, TNFAIP2, PPP1R17, RNF111, KLB, ATP5F1B, GLYR1, MTCL2, SNORD95, POMK,
GADD45A, RPL28, RELCH, RABGGTB, EIF2D, PCNT, SS18, ARPC2, MIR99B, SLC35G2, HBQ1, REXO1, SLC25A32, WDR82, ANKRD63, TRIT1, MGA, TMEM186, GNPAT, CLK1, MIR1225, SNORD50B, FOS, CEP95, RPL7,
CCDC51, NIN, SPEN, MIR3125, RPL37A, HLA-E, CHERP, SLAIN2, CDC42, PLK5, LOC283731, PASD1, MAST1, CSNK1D, CACNG3, DIP2C-AS1, SEPTIN4, TLX1NB, TMA7, DAPK3, USP10, SETD1B, KLHL32, PI4KA, USP22,
SRRT, GPATCH2L, HMGN2, SOS2, SNX1, CDC27, BNIP2, LINC00092, ABL1, SNORA51, FSAF1, DDX5, STT3B, RPS6, STK11, SNORD75, HNRNPA1P10, LRSAM1, RPL32, SLMAP, RAX, PRRC2B, MED31, FLCN, SNORD113-4,
FUS, LUC7L, MIR9-1, ZIC5, TSACC, XPNPEP3, OAZ1, PCNA-AS1, RUFY2, MLH1, RPL23, PCM1, SNORD117, SYT15, GALNT2, TIMM13, MLLT11, UBQLN1, OTX1, APC2, UQCRC2, RPS14, DNASE1L2, CMC4, ZSWIM7,
GTF3C1, SPACA6, KCNH6, OGT, SF3B1, DUOX2, CNN2, RBMX2, SMARCB1, SNORA33, SLC25A43, SNORD10, IER3, RETREG3, SNORA64, CPD, FTH1, PDXK, SNAPC5, PABPC4, ENOPH1, TRIR, POLR2A, VIM, SYNDIG1L,
SETD3, DNAJA2, RPL39, FAM133B, UTP18, ADORA2A, ZNF664, CBLL2, MIR1282, SNORA61, SNORA38, EPS8, RAC1, ARL6IP1, SNORD59A, TMEM266, PLPP2, TGM5, CAMK2G, RUSC1, RAET1K, TTTY15, H2AC6, MIR154, MIR4762,
UBE2N, RPL12, RXRG, GAB1, TUBG1, SNORD1A, MIR3064, EGR1, SNORD70, BET1L, DDX21, ADAMTS1, MIRLET7E, HECTD1, HOXD8, RYBP, ZFAS1, TMEM191A, TXNL4B, RACK1, TRIP11, IQSEC2, MGAT2, STAU1, SMAD4,
MED10, MXD3, SUMO3, EPM2AIP1, ATG12, DUSP3, RAB34, SNORD44, UBN2, SNORA37, SNORA55, BCCIP, NPPB, SNORD101, SKP1, RPS3A, AP3D1, SNORD80, RTL8C, SNORA11, NGFR, KDM6B, PTOV1, ARL1, SNORA48,
ISLR2, GPR158, TMEFF2, ZFP36L2, YKT6, CDK9, GEMIN8P4, PLXNA3, GYG1, RPL10A, RBM5, AOC2, DEDD2, SNORD29, PMM2, MIR4253, COQ10B, TASOR2, SNORD4A, CLASRP, GAPDH, PAIP2, RAB7A, SNORA63, MIR23AHG,
TAAR8, PVALB, UGCG, RPS15, MED28, RER1, CIRBP-AS1, TUBA1B, RPL21, NDUFV2, UBAP2, DBH, SNORD17, SNORA52, NUDC, LSS, CPLX4, MBTD1, RPS5, POLR2E, SUMO1, GARNL3, MAP1LC3B, SLC75A1, EEF1A1,
TMEM63A, HSPA4, RPN1, SEC16A, SON, LINC03042, CAMSAP1, ING3, MIR4521, FBXO41, ARHGAP10, RPS26, MOCS3, RCE1, KCNN3, SNORD46, AKIRIN1, SNORD79, TLX1, OSR1, GCC1, CRISPLD2, C1orf122, RPL21P28, GART,
TMEM216, MIR503, SNORD21, IDI1, SNORD88B, KAT7, SNORD31, CANX, NIT1, RPL15, SNORD45C, SNORD96A, NLRC5, PRRC2C, SLC3A2, PITPNA, CD24, DYNLL2, ARHGAP35, SNORA10, ACLY, PLXNB2, RPL36, DNAJB6, ZNFX1,
KMT2C, LUZP1, CCDC71L, OTUD1, WDR37, NASP, LOC100506548, SERPINE1, NFAM1, UNC13A, MIR3916, FBXW11, MIRLET7G, TIGD3, COPRS, ZNF664-RFLNA, CSRNP1, ELOA, PSMA7, RAB3A, HNRNPA3, MIR4787, CCDC92
